metalloexopeptidase activity (GO:0008235)
Drosophila melanogaster, FlyEnrichr library GO Molecular Function 2018

Set type: genes annotated to a Gene Ontology molecular function

Genes (38):
CG14820, CG18417, CG7025, CG8945, CG2915, CG3097, CG18585, CG12374, CG11951, CG42335, CG42264, CG8564, CG17633, CG9806, CG31198, CG4017, CG8539, CG4408, svr, CG8562, CG31233, superdeath, CG32379, CG4678, CG8774,
CG8773, CG32473, CG2111, CG8560, Psa, CG3108, SP1029, CG6071, CG8563, CG7653, ApepP, CG4467, CG5849
